CVT-6883
Homo sapiens, Probes & Drugs

Targets (10):
- ADORA1 (adenosine A1 receptor): antagonist; biochemical pActivity 5.71; cellular pActivity 5.71
- ADORA2A (adenosine A2a receptor): antagonist; biochemical pActivity 5.48; cellular pActivity 5.48
- ADORA2B (adenosine A2b receptor): modulator, antagonist; biochemical pActivity 7.66; cellular pActivity 7.87; drug target
- ADORA3 (adenosine A3 receptor): antagonist; biochemical pActivity 5.97; cellular pActivity 5.97
- CDK2 (cyclin dependent kinase 2): biochemical pActivity 5.3
- CSNK1G3 (casein kinase 1 gamma 3): biochemical pActivity 5.2
- IRAK1 (interleukin 1 receptor associated kinase 1): biochemical pActivity 5.1
- PLK3 (polo like kinase 3): biochemical pActivity 5.1
- PLK4 (polo like kinase 4): biochemical pActivity 5.4
- RPS6KA3 (ribosomal protein S6 kinase A3): biochemical pActivity 5.2
